Relations of Homo sapiens UBN1 in curated interaction databases, through Pathway Commons

UBN1 interacts with ASF1A (IntAct/BioGRID) [PMID 19029251, 22401310, 23602572, 24981860, 26496610, 28514442 and 2 more]; ASF1B (IntAct/BioGRID) [PMID 24981860, 28514442, 33961781]; BDP1 (BioGRID) [PMID 23602572]; BRD4 (BioGRID) [PMID 32416067]; BRF1 (BioGRID) [PMID 23602572]; BRF2 (BioGRID) [PMID 23602572]; CABIN1 (BioGRID) [PMID 21807893, 22195966, 22401310, 23602572, 24981860, 27217568]; CALML5 (BioGRID) [PMID 24981860]; CDAN1 (BioGRID) [PMID 24981860]; CDC5L (IntAct/BioGRID) [PMID 20467437]; CDIN1 (BioGRID) [PMID 24981860]; CSTA (BioGRID) [PMID 24981860]; DHX9 (IntAct/BioGRID) [PMID 30021884]; E2F1 (BioGRID) [PMID 23602572]; E2F4 (BioGRID) [PMID 23602572]; E2F6 (BioGRID) [PMID 23602572]; EP300 (BioGRID) [PMID 23602572]; ESR2 (IntAct/BioGRID) [PMID 21182203, 29509190]; FABP5 (BioGRID) [PMID 24981860]; FHIP1B (IntAct) [PMID 34882091]; FOS (BioGRID) [PMID 23602572]; GOLGA2 (BioGRID) [PMID 34079125]; GTF3C1 (BioGRID) [PMID 23602572]; H3-3A (BioGRID) [PMID 21047901, 22195966, 26159857, 27217568, 33961781, 36089195]; H3-3B (BioGRID) [PMID 21047901, 22195966, 26159857, 27217568, 33961781, 36089195].
UBN1 interacts with H3C1 (IntAct/BioGRID) [PMID 24981860, 25281560, 29568061]; H3C10 (IntAct/BioGRID) [PMID 24981860, 25281560, 29568061]; H3C11 (IntAct/BioGRID) [PMID 24981860, 25281560, 29568061]; H3C12 (IntAct/BioGRID) [PMID 24981860, 25281560, 29568061]; H3C2 (IntAct/BioGRID) [PMID 24981860, 25281560, 29568061]; H3C3 (IntAct/BioGRID) [PMID 24981860, 25281560, 29568061]; H3C4 (IntAct/BioGRID) [PMID 24981860, 25281560, 29568061]; H3C6 (IntAct/BioGRID) [PMID 24981860, 25281560, 29568061]; H3C7 (IntAct/BioGRID) [PMID 24981860, 25281560, 29568061]; H3C8 (IntAct/BioGRID) [PMID 24981860, 25281560, 29568061]; H4C1 (BioGRID) [PMID 30804502]; H4C11 (BioGRID) [PMID 30804502]; H4C12 (BioGRID) [PMID 30804502]; H4C13 (BioGRID) [PMID 30804502]; H4C14 (BioGRID) [PMID 30804502]; H4C15 (BioGRID) [PMID 30804502]; H4C16 (BioGRID) [PMID 30804502]; H4C2 (BioGRID) [PMID 30804502]; H4C3 (BioGRID) [PMID 30804502]; H4C4 (BioGRID) [PMID 30804502]; H4C5 (BioGRID) [PMID 30804502]; H4C6 (BioGRID) [PMID 30804502]; H4C8 (BioGRID) [PMID 30804502]; H4C9 (BioGRID) [PMID 30804502]; HAT1 (BioGRID) [PMID 24981860].
UBN1 interacts with HIRA (IntAct/BioGRID) [PMID 19029251, 21807893, 22195966, 22401310, 23602572, 24981860 and 2 more]; HNF1B (IntAct/BioGRID) [PMID 35140242]; HNF4A (IntAct/BioGRID) [PMID 35140242]; JUN (BioGRID) [PMID 23602572]; JUND (BioGRID) [PMID 23602572]; MASTL (IntAct/BioGRID) [PMID 26496610]; MAX (BioGRID) [PMID 23602572]; MCM2 (BioGRID) [PMID 24981860]; MYC (BIND/BioGRID) [PMID 12808131, 23602572, 29467282]; NASP (BioGRID) [PMID 24981860]; NR2C2 (BioGRID) [PMID 23602572]; NRF1 (BioGRID) [PMID 23602572]; OGT (BioGRID) [PMID 27217568]; PML (BioGRID) [PMID 34795231]; POLR2A (BioGRID) [PMID 22195966, 23602572]; POLR3A (BioGRID) [PMID 23602572]; PPP1CA (IntAct/BioGRID) [PMID 19389623]; PRNP (BioGRID) [PMID 36543142]; PYHIN1 (IntAct/BioGRID) [PMID 25665578]; RBBP7 (BioGRID) [PMID 24981860]; RIF1 (BioGRID) [PMID 24981860]; RIGI (BioGRID) [PMID 32513696]; S100A14 (BioGRID) [PMID 24981860]; SLX4 (BioGRID) [PMID 37071664]; SMARCA4 (BioGRID) [PMID 23602572].
UBN1 interacts with SMARCB1 (BioGRID) [PMID 23602572]; SMARCC1 (BioGRID) [PMID 23602572]; SMARCC2 (BioGRID) [PMID 23602572]; SMC5 (IntAct) [PMID 36373674]; SNRNP40 (BioGRID) [PMID 37689310]; SPRR1B (BioGRID) [PMID 24981860]; TCF7L2 (IntAct/BioGRID) [PMID 30833792]; TFAP2A (BioGRID) [PMID 23602572]; TFAP2C (BioGRID) [PMID 23602572]; TIPARP (BioGRID) [PMID 35439318]; TJP1 (HPRD) [PMID 18823282]; TJP2 (BioGRID) [PMID 22939629]; TLK2 (IntAct/BioGRID) [PMID 24981860, 33323470]; TOP3B (BioGRID) [PMID 35748872]; TRIM37 (BioGRID) [PMID 32908313]; UBN2 (BioGRID) [PMID 24981860]; USP7 (IntAct/BioGRID) [PMID 35044719]; VIRMA (BioGRID) [PMID 29507755]; WDR36 (BioGRID) [PMID 22939629]; ZCCHC10 (BioGRID) [PMID 33961781]; ZNF606 (BioGRID) [PMID 22939629].
UBN1 is in a complex with CABIN1 (CORUM) [PMID 27217568, 27939217]; HIRA (CORUM) [PMID 27217568, 27939217]; OGT (CORUM) [PMID 27217568]; PHB1 (CORUM) [PMID 27939217].